GO0032717 negative regulation of interleukin 8 production
Homo sapiens, miEAA, miRWalk GO mature

microRNAs (11):
hsa-miR-186-5p, hsa-miR-23a-3p, hsa-miR-21-5p, hsa-miR-378a-5p, hsa-miR-145-5p, hsa-miR-124-3p, hsa-miR-98-5p, hsa-miR-122-5p, hsa-miR-92a-3p, hsa-miR-26b-5p, hsa-miR-335-5p
